Organism: Rattus norvegicus
Source: Gene Ontology annotations
Aspect: biological process
Evidence codes: IEA electronic annotation; ISO sequence orthology

Genes annotated directly (3):
- Nck1 (NCK adaptor protein 1): involved in, IEA; ISO
- Eif2ak3 (eukaryotic translation initiation factor 2 alpha kinase 3): involved in, ISO
- Nck2 (NCK adaptor protein 2): involved in, IEA; ISO

Further genes annotated to more specific terms (1):
Dnajc3

GO term: regulation of translation initiation in response to endoplasmic reticulum stress
Any process that modulates the frequency, rate or extent of translation initiation, as a result of endoplasmic reticulum stress.
Identifier: GO:0036491
Synonyms: regulation of translation initiation in response to ER stress
Parent terms: is a regulation of translation in response to endoplasmic reticulum stress; is a regulation of translational initiation in response to stress
Child terms with annotated genes: positive regulation of translation initiation in response to endoplasmic reticulum stress (1)
